inorganic diphosphate phosphatase activity
Nakaseomyces glabratus CBS 138, Gene Ontology annotations

Catalysis of the reaction: diphosphate + H2O = H+ + 2 phosphate.

Identifier: GO:0004427
Synonyms: inorganic diphosphatase activity
Parent terms: is a pyrophosphatase activity
Aspect: molecular function
Evidence codes: IEA electronic annotation

Genes annotated directly (3):
- CAGL0M06765g: enables, IEA
- CAGL0M07447g: enables, IEA
- IPP1 (inorganic diphosphatase IPP1): enables, IEA
